# resistance to enzymatic treatment: increased (succinic acid)

Organism: Saccharomyces cerevisiae S288C
Source: Saccharomyces Genome Database phenotype annotations

Genes whose perturbation gives this phenotype (1):
- GAS1 (1,3-beta-glucanosyltransferase GAS1): unspecified, classical genetics, zymolyase (2U), enhanced resistance to zymolyase treatment under acidic conditions PMID:40015526; unspecified, classical genetics, succinic acid (30mg/ml) | zymolyase (2U), enhanced resistance to zymolyase treatment under acidic conditions PMID:40015526

Parent terms: is a resistance to enzymatic treatment: increased
